# ABTB1

Organism: Homo sapiens
Source: miEAA, miRTarBase mature

microRNAs (2):
hsa-miR-125b-5p, hsa-miR-335-5p
